Terminal loop
Homo sapiens, Enrichr library Jensen COMPARTMENTS

Set type: proteins located in a subcellular compartment
Resource: http://compartments.jensenlab.org/

Genes (180):
DROSHA, ARSB, BRAP, AKR1A1, CD302, PRNA, ZNF763, GSTA4, EDN1, CDC23, HSA-LET-7G-5P, MYBBP1A, AMER1, MC4R, RNASE2, ZC3H12A, DPP8, ERMN, GSTA1, ZNF569, SERPINA7, TNFSF15, CYS1, TRIM25, HSA-LET-7A-5P,
HSA-MIR-18A-5P, KCNA2, PADI1, RPS14, PADI3, AGRP, XK, HSA-MIR-155-5P, CCR8, S100A2, USP16, EIF4E1B, PDSS1, KHSRP, ADH1B, FHL2, TMEM37, HTN3, S100B, DICER1, BEND5, S100G, PDCD4, WDHD1, FAP,
CCAR1, PADI4, RBM8A, HSA-MIR-1307-3P, RHO, EIF4G1, EIF4EBP2, ASIP, MAG, HSA-MIR-30A-5P, CCL23, RBPMS, TUT4, S100A3, HSA-MIR-125A-5P, ADH7, CXCR2, RNASE6, ZNF629, HSA-LET-7C-5P, FAAP20, PLA2G1B, PPP4R3A, SERINC5, SCARNA10,
PPP4R3B, TRA2B, NCBP1, XPO5, SIGLEC1, MC3R, EDN3, EIF4E, LHFPL5, SOAT1, C4B, MC1R, ADH1A, THAP1, DMTN, GTF3A, NDUFB11, CXCR1, ASAP1, HSA-MIR-27A-3P, MARCHF7, ACO1, DHRS9, AKR1B1, ADH4,
IRAK2, PKDCC, HSA-MIR-29B-3P, PRX, CSH1, PLA2G2A, POLR2L, CLPX, BHMT, HSA-MIR-151A-3P, SLC5A1, PPEF1, HNRNPA1, THAP9, SLC3A1, COPA, HINT1, PYCR1, MSI2, SNU13, LIN28B, RBFOX2, ALDOA, MMP11, CXCL1,
EIF4ENIF1, MKNK1, RPS11, CALCA, HSA-MIR-363-3P, ADSL, NLE1, CPAP, MDM4, NGDN, ZNF436, HSA-MIR-134-5P, IRAK4, FSD1, FANCF, EMX1, CSH2, HSA-MIR-20B-5P, NCBP2, RPL23A, PADI2, LIN28A, MBNL1, USP5, CNTN1,
TBX22, CST8, WRNIP1, UBD, SYMPK, PLAG1, CAND1, ZNF501, NECTIN2, SLC30A8, MAD2L2, CXCL8, MIR107, ADH6, IFT172, NPW, FCGRT, AGA, HSPH1, CCL1, DHX36, HSA-MIR-150-5P, RPL11, CLPP, COL18A1,
RECK, HSD17B8, IREB2, HSA-MIR-34A-3P, DGCR8
